Organism: Homo sapiens
Source: Enrichr library Reactome Pathways 2024
Set type: genes taking part in a curated pathway
Resource: https://reactome.org/download-data

Genes (49):
- ADRM1 (ADRM1 26S proteasome ubiquitin receptor)
- BTRC (beta-transducin repeat containing E3 ubiquitin protein ligase)
- CCL17 (C-C motif chemokine ligand 17)
- CCL22 (C-C motif chemokine ligand 22)
- CHUK (component of inhibitor of nuclear factor kappa B kinase complex)
- CUL1 (cullin 1)
- FBXW11 (F-box and WD repeat domain containing 11)
- MAP3K14 (mitogen-activated protein kinase kinase kinase 14)
- NFKB2 (nuclear factor kappa B subunit 2)
- PSMA1 (proteasome 20S subunit alpha 1)
- PSMA2 (proteasome 20S subunit alpha 2)
- PSMA3 (proteasome 20S subunit alpha 3)
- PSMA4 (proteasome 20S subunit alpha 4)
- PSMA5 (proteasome 20S subunit alpha 5)
- PSMA6 (proteasome 20S subunit alpha 6)
- PSMA7 (proteasome 20S subunit alpha 7)
- PSMB1 (proteasome 20S subunit beta 1)
- PSMB2 (proteasome 20S subunit beta 2)
- PSMB3 (proteasome 20S subunit beta 3)
- PSMB4 (proteasome 20S subunit beta 4)
- PSMB5 (proteasome 20S subunit beta 5)
- PSMB6 (proteasome 20S subunit beta 6)
- PSMB7 (proteasome 20S subunit beta 7)
- PSMC1 (proteasome 26S subunit, ATPase 1)
- PSMC2 (proteasome 26S subunit, ATPase 2)
- PSMC3 (proteasome 26S subunit, ATPase 3)
- PSMC4 (proteasome 26S subunit, ATPase 4)
- PSMC5 (proteasome 26S subunit, ATPase 5)
- PSMC6 (proteasome 26S subunit, ATPase 6)
- PSMD1 (proteasome 26S subunit, non-ATPase 1)
- PSMD11 (proteasome 26S subunit, non-ATPase 11)
- PSMD12 (proteasome 26S subunit, non-ATPase 12)
- PSMD13 (proteasome 26S subunit, non-ATPase 13)
- PSMD14 (proteasome 26S subunit, non-ATPase 14)
- PSMD2 (proteasome 26S subunit ubiquitin receptor, non-ATPase 2)
- PSMD3 (proteasome 26S subunit, non-ATPase 3)
- PSMD6 (proteasome 26S subunit, non-ATPase 6)
- PSMD7 (proteasome 26S subunit, non-ATPase 7)
- PSMD8 (proteasome 26S subunit, non-ATPase 8)
- RELA (RELA proto-oncogene, NF-kB subunit)
- RELB (RELB proto-oncogene, NF-kB subunit)
- RPS27A (ribosomal protein S27a)
- SEM1 (SEM1 26S proteasome subunit)
- SKP1 (S-phase kinase associated protein 1)
- UBA3 (ubiquitin like modifier activating enzyme 3)
- UBA52 (ubiquitin A-52 residue ribosomal protein fusion product 1)
- UBB (ubiquitin B)
- UBC (ubiquitin C)
- UBE2M (ubiquitin conjugating enzyme E2 M)

Gene list: Dectin-1 Mediated Noncanonical NF-kB Signaling
